Gene set: cargo
Species: Homo sapiens
Database: Harmonizome dataset GeneRIF Biological Term Annotations
Set type: biological term
Association: gene-biological term associations from literature-supported statements describing functions of genes
Measurement: association by literature curation

Genes (151):
GGA3, NSF, SLC9A3, KPNB1, KIF5B, RANBP3, MIA2, LGALS3, SDF4, HSPG2, ABCB1, EHD4, PAK1, GHR, BICD1, FCGRT, PACS2, GOLGB1, RAB7A, RPGR, SYT1, MCFD2, CD24, TOLLIP, GOLGA4,
GGA1, MYO6, UNC13D, LEP, YIPF5, ARL3, SERPINA1, CLTCL1, PODXL, CHGA, CTNS, ARFGEF1, MAL2, STK16, SEC31A, PIP5K1C, VPS26A, RABEP1, INPP5E, ITGB1, GOLGA3, DYNLT1, SNX27, MYO7A, NPC1,
YRDC, APP, NEDD4, ATP2C1, RABGEF1, STAT3, MAP1LC3A, HTT, MMP9, MBL2, RAB11FIP1, STXBP5, EXOC2, MYO10, PICALM, SQSTM1, PIKFYVE, DHX9, DSTN, LMAN1, SOD3, LMAN2, VPS29, NPC2, KIF17,
RAB1A, CANX, RAB6B, NCOA4, KIF13A, AP3B1, PDE4DIP, ADIPOQ, PRKN, ADRB2, ZNF467, RAN, MYO1B, BLOC1S1, RAB22A, SEC24A, KIF22, APOA2, DIRAS3, TGFA, SYK, MCOLN3, VWF, USH1G, PTHLH,
LCK, CNST, ARL8B, LMTK2, PTEN, AP2B1, ARFGAP1, TMED2, ITGA2, DISC1, CFL1, ARFGEF2, TMED10, TLR7, F5, AP4M1, RAB11A, CD22, LMNA, ACAP1, CLTC, GBF1, KPNA4, LRSAM1, MPDU1,
FEZ1, AP2M1, MAPK8IP1, TRIM5, ARL2, PDE6D, F8, IQGAP1, PI4K2A, RANBP2, CCZ1, APOA1, PRKCA, KPNA2, JUN, NKD2, XPO1, DAB2, GGA2, RAB27A, ALG2, KDELR1, IPO7, ARF1, BIK,
STAMBP
